# negative regulation of cell proliferation in midbrain

Organism: Mus musculus
Source: Gene Ontology annotations
Aspect: biological process
Evidence codes: IMP mutant phenotype

Any process that stops, prevents or reduces the frequency, rate or extent of cell proliferation in midbrain.

Genes annotated directly (1):
- Wnt5a (WNT family member 5A): involved in, IMP PMID:18953410

Identifier: GO:1904934
Synonyms: down regulation of cell proliferation in mesencephalon; down regulation of cell proliferation in midbrain; down-regulation of cell proliferation in mesencephalon; down-regulation of cell proliferation in midbrain; downregulation of cell proliferation in mesencephalon; downregulation of cell proliferation in midbrain
Parent terms: is a regulation of cell proliferation in midbrain; is a negative regulation of neural precursor cell proliferation
Regulates: negatively regulates cell proliferation in midbrain
